# PMC10311050-mmc2.pdf-102-ENSG00000196182 STK40

Organism: Homo sapiens
Source: Enrichr library Rummagene kinases
Set type: gene sets mined from supplementary tables of open-access papers
Resource: https://rummagene.com/

Genes (119):
- AEBP1 (AE binding protein 1)
- AFMID (arylformamidase)
- AKIRIN1 (akirin 1)
- ANXA6 (annexin A6)
- ARHGAP19 (Rho GTPase activating protein 19)
- ASAP3 (ArfGAP with SH3 domain, ankyrin repeat and PH domain 3)
- ASTN2 (astrotactin 2)
- ATL3 (atlastin GTPase 3)
- BASP1 (brain abundant membrane attached signal protein 1)
- BRD7 (bromodomain containing 7)
- C2CD2L (C2CD2 like)
- CARS1 (cysteinyl-tRNA synthetase 1)
- CCDC74A (coiled-coil domain containing 74A)
- CCDC74B (coiled-coil domain containing 74B)
- CDC42 (cell division cycle 42)
- CHD3 (chromodomain helicase DNA binding protein 3)
- CHEK1 (checkpoint kinase 1)
- CHST14 (carbohydrate sulfotransferase 14)
- COXFA4L2 (cytochrome c oxidase hypoxia associated subunit FA4L2)
- CPVL (carboxypeptidase vitellogenic like)
- CPXM1 (carboxypeptidase X, M14 family member 1)
- CTSC (cathepsin C)
- CX3CL1 (C-X3-C motif chemokine ligand 1)
- DENR (density regulated re-initiation and release factor)
- DGAT2 (diacylglycerol O-acyltransferase 2)
- DHTKD1 (dehydrogenase E1 and transketolase domain containing 1)
- DHX36 (DEAH-box helicase 36)
- DIMT1 (DIM1 rRNA methyltransferase and ribosome maturation factor)
- DNAJC10 (DnaJ heat shock protein family (Hsp40) member C10)
- DNAJC6 (DnaJ heat shock protein family (Hsp40) member C6)
- DPYSL4 (dihydropyrimidinase like 4)
- EMC4 (ER membrane protein complex subunit 4)
- EPB41L5 (erythrocyte membrane protein band 4.1 like 5)
- FXYD6 (FXYD domain containing ion transport regulator 6)
- FXYD6P3 (FXYD domain containing ion transport regulator 6 pseudogene 3)
- GAS7 (growth arrest specific 7)
- GLIPR2 (GLI pathogenesis related 2)
- GLUL (glutamate-ammonia ligase)
- GTF2A2 (general transcription factor IIA subunit 2)
- HACD3 (3-hydroxyacyl-CoA dehydratase 3)
- HAS2 (hyaluronan synthase 2)
- HMMR (hyaluronan mediated motility receptor)
- HNRNPA3 (heterogeneous nuclear ribonucleoprotein A3)
- HNRNPH2 (heterogeneous nuclear ribonucleoprotein H2)
- HSPA5 (heat shock protein family A (Hsp70) member 5)
- IER2 (immediate early response 2)
- INF2 (inverted formin 2)
- ISLR2 (immunoglobulin superfamily containing leucine rich repeat 2)
- JPT1 (Jupiter microtubule associated homolog 1)
- KANK2 (KN motif and ankyrin repeat domains 2)
- KLF2 (KLF transcription factor 2)
- KLHL35 (kelch like family member 35)
- KNTC1 (kinetochore associated 1)
- LBX2 (ladybird homeobox 2)
- LONP1 (lon peptidase 1, mitochondrial)
- LPCAT2 (lysophosphatidylcholine acyltransferase 2)
- MAGI3 (membrane associated guanylate kinase, WW and PDZ domain containing 3)
- MAP1A (microtubule associated protein 1A)
- MAP1B (microtubule associated protein 1B)
- MARCKS (myristoylated alanine rich protein kinase C substrate)
- MDFI (MyoD family inhibitor)
- MED1 (mediator complex subunit 1)
- MOGS (mannosyl-oligosaccharide glucosidase)
- MTHFD2 (methylenetetrahydrofolate dehydrogenase (NADP+ dependent) 2, methenyltetrahydrofolate cyclohydrolase)
- MYLK (myosin light chain kinase)
- MYRF (myelin regulatory factor)
- NACC1 (nucleus accumbens associated 1)
- NALF1 (NALCN channel auxiliary factor 1)
- NNAT (neuronatin)
- NNT (nicotinamide nucleotide transhydrogenase)
- NR4A3 (nuclear receptor subfamily 4 group A member 3)
- NUDT3 (nudix hydrolase 3)
- ODAD4 (outer dynein arm docking complex subunit 4)
- OSCP1 (organic solute carrier partner 1)
- PAK1 (p21 (RAC1) activated kinase 1)
- PFKFB3 (6-phosphofructo-2-kinase/fructose-2,6-biphosphatase 3)
- PHGDH (phosphoglycerate dehydrogenase)
- PKIA (cAMP-dependent protein kinase inhibitor alpha)
- PRDX2 (peroxiredoxin 2)
- PRKAR2B (protein kinase cAMP-dependent type II regulatory subunit beta)
- PTN (pleiotrophin)
- PTPN9 (protein tyrosine phosphatase non-receptor type 9)
- RAPGEF4 (Rap guanine nucleotide exchange factor 4)
- RBM38 (RNA binding motif protein 38)
- RBMS3 (RNA binding motif single stranded interacting protein 3)
- RD3 (RD3 regulator of GUCY2D)
- RGS16 (regulator of G protein signaling 16)
- RHOBTB2 (Rho related BTB domain containing 2)
- RPS6KA6 (ribosomal protein S6 kinase A6)
- SCUBE1 (signal peptide, CUB domain and EGF like domain containing 1)
- SEMA5A (semaphorin 5A)
- SIPA1L2 (signal induced proliferation associated 1 like 2)
- SLC25A1 (solute carrier family 25 member 1)
- SLC39A10 (solute carrier family 39 member 10)
- SLCO4A1 (solute carrier organic anion transporter family member 4A1)
- SMARCA1 (SNF2 related chromatin remodeling ATPase 1)
- SPATS2 (spermatogenesis associated serine rich 2)
- ST3GAL4 (ST3 beta-galactoside alpha-2,3-sialyltransferase 4)
- STARD4 (StAR related lipid transfer domain containing 4)
- STK17B (serine/threonine kinase 17b)
- SYT11 (synaptotagmin 11)
- SYT13 (synaptotagmin 13)
- TGFBI (transforming growth factor beta induced)
- TLX2 (T cell leukemia homeobox 2)
- TMEM119 (transmembrane protein 119)
- TRIM41 (tripartite motif containing 41)
- TSC22D1 (TSC22 domain family member 1)
- TWSG1 (twisted gastrulation BMP signaling modulator 1)
- TXNDC15 (thioredoxin domain containing 15)
- UCP2 (uncoupling protein 2)
- UNC119B (unc-119 lipid binding chaperone B)
- UNC5A (unc-5 netrin receptor A)
- UNC5B (unc-5 netrin receptor B)
- VEGFA (vascular endothelial growth factor A)
- VPS35 (VPS35 retromer complex component)
- XPR1 (xenotropic and polytropic retrovirus receptor 1)
- ZC3H14 (zinc finger CCCH-type containing 14)
- ZNF207 (zinc finger protein 207)
- ZNF618 (zinc finger protein 618)

Study: PMC10311050
